# bronchial disease

Organism: Rattus norvegicus
Source: Rat Genome Database disease ontology annotations
Further genes annotated only to more specific terms: 2828
Evidence codes: IEP expression pattern; ISO sequence orthology

A lower respiratory tract disease that affects the airways leading into the lungs, which is caused due to inflammation of the bronchi and bronchioles, infection, or blockage.

Genes annotated directly (12):
- Tnf (tumor necrosis factor): treatment, IEP PMID:36152413
- Tacr1 (tachykinin receptor 1): ISO from CTD PMID:15774269
- Il13 (interleukin 13): treatment, IEP PMID:36152413
- Col1a1 (collagen type I alpha 1 chain): treatment, IEP PMID:36152413
- Ccl28 (C-C motif chemokine ligand 28): ISO PMID:15681819
- Muc5ac (mucin 5AC, oligomeric mucus/gel-forming): treatment, IEP PMID:36152413
- Tacr2 (tachykinin receptor 2): ISO from CTD PMID:15774269
- Nos2 (nitric oxide synthase 2): ISO from CTD PMID:15774269 | treatment, IEP PMID:36152413
- Chuk (component of inhibitor of nuclear factor kappa B kinase complex): treatment, IEP PMID:36152413
- Ptgs2 (prostaglandin-endoperoxide synthase 2): treatment, IEP PMID:36152413
- Gpx1 (glutathione peroxidase 1): treatment, IEP PMID:36152413
- Sod1 (superoxide dismutase 1): treatment, IEP PMID:36152413

Identifier: DOID:1176
Synonyms: bronchial diseases
Parent terms: is a lower respiratory tract disease
Child terms with annotated genes: bronchopneumonia (3); asthma (682); bronchitis (109); Bronchial Hyperreactivity (50); Bronchial Neoplasms (2284); Tracheobronchomalacia (25); Bronchial Fistula (1); Bronchogenic Cyst (1); Bronchial Spasm (1); bronchiectasis (59)
